microRNA set: MRS2
Species: Homo sapiens
Database: miEAA, miRTarBase mature

microRNAs (25):
- hsa-let-7a-5p
- hsa-miR-1184
- hsa-miR-1205
- hsa-miR-1263
- hsa-miR-1301-3p
- hsa-miR-150-3p
- hsa-miR-155-5p
- hsa-miR-17-3p
- hsa-miR-20a-5p
- hsa-miR-2276-5p
- hsa-miR-26b-3p
- hsa-miR-3158-5p
- hsa-miR-32-5p
- hsa-miR-4660
- hsa-miR-5047
- hsa-miR-5197-5p
- hsa-miR-544a
- hsa-miR-607
- hsa-miR-642a-5p
- hsa-miR-6715b-3p
- hsa-miR-6892-3p
- hsa-miR-744-5p
- hsa-miR-92a-3p
- hsa-miR-92b-3p
- hsa-miR-98-5p
